Organism: Arabidopsis thaliana
Source: Plant Cistrome DAP-seq (O'Malley et al. 2016) (part 2 of 2)
Assay: DAP-seq on native, methylated leaf genomic DNA
Peaks: 24762
Target rule: peak summit from 1,000 bp upstream to 200 bp downstream of the gene start

Genes with a peak near their start, continued:
AT4G19080, AT4G19090, AT4G19160, AT4G19240, AT4G19420, AT4G19570, AT4G19620, AT4G19670, AT4G19820, AT4G19829, AT4G19890, AT4G19980, AT4G20040, AT4G20080, AT4G20115, AT4G20210, AT4G20220, AT4G20390, AT4G20420, AT4G20540, AT4G20550, AT4G20610, AT4G20770, AT4G20830, AT4G20840,
AT4G20860, AT4G21110, AT4G21260, AT4G21445, AT4G21620, AT4G21630, AT4G21720, AT4G21770, AT4G21780, AT4G21870, AT4G21880, AT4G21890, AT4G21903, AT4G21910, AT4G21920, AT4G21926, AT4G21930, AT4G22165, AT4G22170, AT4G22180, AT4G22214, AT4G22217, AT4G22305, AT4G22310, AT4G22380,
AT4G22505, AT4G22560, AT4G22592, AT4G22610, AT4G22650, AT4G22660, AT4G22750, AT4G22785, AT4G23000, AT4G23030, AT4G23040, AT4G23050, AT4G23271, AT4G23340, AT4G23370, AT4G23432, AT4G23440, AT4G23520, AT4G23530, AT4G23620, AT4G23760, AT4G23770, AT4G23895, AT4G23900, AT4G24030,
AT4G24050, AT4G24070, AT4G24110, AT4G24130, AT4G24170, AT4G24275, AT4G24290, AT4G24320, AT4G24630, AT4G24644, AT4G24700, AT4G24710, AT4G24730, AT4G24750, AT4G24760, AT4G24810, AT4G24820, AT4G24830, AT4G24970, AT4G25030, AT4G25170, AT4G25410, AT4G25433, AT4G25435, AT4G25585,
AT4G25600, AT4G25635, AT4G25707, AT4G25730, AT4G25740, AT4G25920, AT4G25930, AT4G25980, AT4G26005, AT4G26030, AT4G26040, AT4G26120, AT4G26130, AT4G26180, AT4G26190, AT4G26288, AT4G26290, AT4G26350, AT4G26370, AT4G26375, AT4G26380, AT4G26385, AT4G26390, AT4G26450, AT4G26470,
AT4G26490, AT4G26650, AT4G26675, AT4G26680, AT4G26830, AT4G26960, AT4G26965, AT4G27050, AT4G27130, AT4G27240, AT4G27250, AT4G27280, AT4G27300, AT4G27450, AT4G27510, AT4G27652, AT4G27720, AT4G27852, AT4G28088, AT4G28140, AT4G28150, AT4G28160, AT4G28180, AT4G28181, AT4G28370,
AT4G28380, AT4G28397, AT4G28400, AT4G28410, AT4G28430, AT4G28460, AT4G28550, AT4G28740, AT4G28800, AT4G28811, AT4G28920, AT4G28930, AT4G28940, AT4G29020, AT4G29030, AT4G29070, AT4G29240, AT4G29250, AT4G29440, AT4G29480, AT4G29520, AT4G29530, AT4G29550, AT4G29580, AT4G29590,
AT4G29620, AT4G29650, AT4G29710, AT4G29750, AT4G29905, AT4G30097, AT4G30100, AT4G30240, AT4G30260, AT4G30450, AT4G30490, AT4G30500, AT4G30640, AT4G30660, AT4G30662, AT4G30820, AT4G30825, AT4G30830, AT4G30840, AT4G30880, AT4G30900, AT4G30940, AT4G30993, AT4G31020, AT4G31060,
AT4G31230, AT4G31250, AT4G31265, AT4G31270, AT4G31280, AT4G31290, AT4G31355, AT4G31441, AT4G31460, AT4G31470, AT4G31480, AT4G31570, AT4G31740, AT4G31760, AT4G31810, AT4G31875, AT4G31930, AT4G32000, AT4G32060, AT4G32110, AT4G32120, AT4G32140, AT4G32175, AT4G32208, AT4G32272,
AT4G32390, AT4G32460, AT4G32530, AT4G32580, AT4G32590, AT4G32610, AT4G32630, AT4G32670, AT4G32790, AT4G32800, AT4G32910, AT4G32924, AT4G32930, AT4G33070, AT4G33145, AT4G33160, AT4G33310, AT4G33390, AT4G33440, AT4G33560, AT4G33690, AT4G33740, AT4G33760, AT4G33810, AT4G33905,
AT4G33945, AT4G33970, AT4G34140, AT4G34265, AT4G34272, AT4G34290, AT4G34310, AT4G34330, AT4G34380, AT4G34412, AT4G34415, AT4G34500, AT4G34560, AT4G34800, AT4G34910, AT4G34960, AT4G34975, AT4G35070, AT4G35140, AT4G35160, AT4G35165, AT4G35200, AT4G35210, AT4G35263, AT4G35270,
AT4G35380, AT4G35530, AT4G35670, AT4G35680, AT4G35690, AT4G35810, AT4G35820, AT4G35910, AT4G35980, AT4G36010, AT4G36080, AT4G36120, AT4G36130, AT4G36195, AT4G36197, AT4G36210, AT4G36390, AT4G36420, AT4G36440, AT4G36460, AT4G36500, AT4G36510, AT4G36600, AT4G36635, AT4G36648,
AT4G36680, AT4G36808, AT4G36850, AT4G36925, AT4G37090, AT4G37170, AT4G37175, AT4G37380, AT4G37550, AT4G37560, AT4G37660, AT4G37685, AT4G37810, AT4G37900, AT4G37920, AT4G38080, AT4G38100, AT4G38150, AT4G38260, AT4G38300, AT4G38370, AT4G38380, AT4G38401, AT4G38405, AT4G38410,
AT4G38500, AT4G38540, AT4G38710, AT4G38730, AT4G38810, AT4G38820, AT4G38890, AT4G38900, AT4G38930, AT4G39050, AT4G39170, AT4G39190, AT4G39360, AT4G39420, AT4G39520, AT4G39530, AT4G39560, AT4G39700, AT4G39756, AT4G39985, AT4G40011, AT4G40065, AT4G40070, AT5G01070, AT5G01110,
AT5G01120, AT5G01140, AT5G01150, AT5G01225, AT5G01230, AT5G01250, AT5G01280, AT5G01290, AT5G01350, AT5G01390, AT5G01430, AT5G01440, AT5G01460, AT5G01542, AT5G01595, AT5G01670, AT5G01700, AT5G01710, AT5G01712, AT5G01720, AT5G01750, AT5G01881, AT5G01970, AT5G01980, AT5G02021,
AT5G02025, AT5G02070, AT5G02080, AT5G02240, AT5G02450, AT5G02550, AT5G02615, AT5G02640, AT5G02650, AT5G02700, AT5G02710, AT5G02720, AT5G02725, AT5G02730, AT5G02740, AT5G02811, AT5G02815, AT5G02930, AT5G02990, AT5G03000, AT5G03030, AT5G03060, AT5G03130, AT5G03140, AT5G03370,
AT5G03420, AT5G03450, AT5G03452, AT5G03640, AT5G03700, AT5G03705, AT5G03810, AT5G03870, AT5G03880, AT5G03905, AT5G03980, AT5G03990, AT5G03995, AT5G04000, AT5G04045, AT5G04060, AT5G04210, AT5G04390, AT5G04690, AT5G04790, AT5G04800, AT5G04910, AT5G04980, AT5G05050, AT5G05100,
AT5G05110, AT5G05180, AT5G05190, AT5G05230, AT5G05330, AT5G05430, AT5G05510, AT5G05520, AT5G05670, AT5G05750, AT5G05840, AT5G05945, AT5G05960, AT5G06010, AT5G06130, AT5G06165, AT5G06210, AT5G06220, AT5G06265, AT5G06430, AT5G06480, AT5G06570, AT5G06660, AT5G06740, AT5G06750,
AT5G06755, AT5G06790, AT5G06930, AT5G06970, AT5G06980, AT5G06990, AT5G07040, AT5G07080, AT5G07310, AT5G07322, AT5G07420, AT5G07430, AT5G07475, AT5G07570, AT5G07600, AT5G07610, AT5G07640, AT5G07675, AT5G07770, AT5G07860, AT5G07870, AT5G07890, AT5G07900, AT5G07960, AT5G08055,
AT5G08075, AT5G08090, AT5G08180, AT5G08220, AT5G08340, AT5G08350, AT5G08390, AT5G08391, AT5G08500, AT5G08505, AT5G08510, AT5G08565, AT5G08670, AT5G08680, AT5G08695, AT5G08720, AT5G08760, AT5G09280, AT5G09290, AT5G09500, AT5G09580, AT5G09710, AT5G09711, AT5G09755, AT5G09770,
AT5G09780, AT5G09820, AT5G09840, AT5G09850, AT5G09940, AT5G09960, AT5G09975, AT5G09976, AT5G10110, AT5G10150, AT5G10336, AT5G10340, AT5G10504, AT5G10530, AT5G10580, AT5G10625, AT5G10630, AT5G10680, AT5G10730, AT5G10750, AT5G11070, AT5G11140, AT5G11230, AT5G11240, AT5G11310,
AT5G11325, AT5G11350, AT5G11416, AT5G11475, AT5G11610, AT5G11650, AT5G11680, AT5G11720, AT5G11820, AT5G11870, AT5G11880, AT5G11960, AT5G12000, AT5G12010, AT5G12043, AT5G12050, AT5G12110, AT5G12120, AT5G12236, AT5G12240, AT5G12280, AT5G12323, AT5G12360, AT5G12410, AT5G12470,
AT5G12920, AT5G12930, AT5G12940, AT5G12960, AT5G12970, AT5G13030, AT5G13070, AT5G13240, AT5G13260, AT5G13310, AT5G13340, AT5G13350, AT5G13360, AT5G13400, AT5G13430, AT5G13470, AT5G13760, AT5G13810, AT5G13830, AT5G13880, AT5G13950, AT5G14020, AT5G14110, AT5G14210, AT5G14230,
AT5G14350, AT5G14410, AT5G14470, AT5G14480, AT5G14530, AT5G14580, AT5G14590, AT5G14600, AT5G14890, AT5G14900, AT5G14970, AT5G15040, AT5G15080, AT5G15140, AT5G15190, AT5G15270, AT5G15280, AT5G15300, AT5G15390, AT5G15520, AT5G15581, AT5G15610, AT5G15670, AT5G15740, AT5G15780,
AT5G15790, AT5G15910, AT5G16040, AT5G16100, AT5G16120, AT5G16130, AT5G16230, AT5G16235, AT5G16240, AT5G16280, AT5G16330, AT5G16380, AT5G16410, AT5G16420, AT5G16450, AT5G16640, AT5G16650, AT5G16660, AT5G16720, AT5G16810, AT5G16960, AT5G17040, AT5G17110, AT5G17120, AT5G17150,
AT5G17200, AT5G17210, AT5G17370, AT5G17500, AT5G17510, AT5G17523, AT5G17570, AT5G17760, AT5G17780, AT5G17795, AT5G17930, AT5G17950, AT5G18015, AT5G18037, AT5G18040, AT5G18220, AT5G18250, AT5G18310, AT5G18362, AT5G18390, AT5G18400, AT5G18404, AT5G18407, AT5G18430, AT5G18450,
AT5G18475, AT5G18590, AT5G18748, AT5G18760, AT5G18770, AT5G18900, AT5G18910, AT5G18920, AT5G18970, AT5G18980, AT5G19030, AT5G19050, AT5G19060, AT5G19230, AT5G19290, AT5G19420, AT5G19430, AT5G19440, AT5G19490, AT5G19500, AT5G19580, AT5G19700, AT5G19800, AT5G19810, AT5G19890,
AT5G19920, AT5G20050, AT5G20160, AT5G20165, AT5G20170, AT5G20180, AT5G20220, AT5G20225, AT5G20260, AT5G20390, AT5G20400, AT5G20500, AT5G20550, AT5G20560, AT5G20580, AT5G20950, AT5G20970, AT5G21020, AT5G21080, AT5G21090, AT5G21100, AT5G21222, AT5G22050, AT5G22280, AT5G22310,
AT5G22320, AT5G22430, AT5G22450, AT5G22460, AT5G22470, AT5G22520, AT5G22530, AT5G22540, AT5G22545, AT5G22560, AT5G22580, AT5G22590, AT5G22610, AT5G22620, AT5G22788, AT5G22810, AT5G22840, AT5G22870, AT5G22890, AT5G22930, AT5G23130, AT5G23212, AT5G23330, AT5G23340, AT5G23350,
AT5G23360, AT5G23470, AT5G23480, AT5G23510, AT5G23540, AT5G23575, AT5G23590, AT5G23650, AT5G23700, AT5G23850, AT5G23900, AT5G23903, AT5G23950, AT5G23970, AT5G24060, AT5G24080, AT5G24100, AT5G24170, AT5G24205, AT5G24370, AT5G24450, AT5G24640, AT5G24650, AT5G24840, AT5G24880,
AT5G24980, AT5G25030, AT5G25040, AT5G25050, AT5G25230, AT5G25260, AT5G25290, AT5G25360, AT5G25400, AT5G25440, AT5G25470, AT5G25475, AT5G25500, AT5G25510, AT5G25520, AT5G25530, AT5G25585, AT5G25625, AT5G25630, AT5G25752, AT5G25770, AT5G26150, AT5G26160, AT5G26250, AT5G26617,
AT5G26620, AT5G26673, AT5G26680, AT5G26690, AT5G26692, AT5G26700, AT5G26730, AT5G26740, AT5G26790, AT5G26848, AT5G26912, AT5G27220, AT5G27260, AT5G27280, AT5G27290, AT5G27300, AT5G27530, AT5G27690, AT5G27790, AT5G27800, AT5G27830, AT5G27930, AT5G27944, AT5G27945, AT5G28060,
AT5G28160, AT5G28210, AT5G28295, AT5G28390, AT5G28420, AT5G28690, AT5G28750, AT5G28910, AT5G32460, AT5G33330, AT5G33355, AT5G34871, AT5G35380, AT5G35450, AT5G35560, AT5G35570, AT5G35580, AT5G35960, AT5G36002, AT5G36228, AT5G36710, AT5G36720, AT5G36800, AT5G36805, AT5G37000,
AT5G37030, AT5G37140, AT5G37150, AT5G37210, AT5G37240, AT5G37320, AT5G37340, AT5G37350, AT5G37351, AT5G37420, AT5G37460, AT5G37475, AT5G37480, AT5G37485, AT5G37490, AT5G37710, AT5G37740, AT5G37750, AT5G37760, AT5G37795, AT5G37860, AT5G37970, AT5G38030, AT5G38070, AT5G38155,
AT5G38160, AT5G38200, AT5G38240, AT5G38300, AT5G38310, AT5G38314, AT5G38396, AT5G38440, AT5G38550, AT5G38565, AT5G38570, AT5G38580, AT5G38640, AT5G38650, AT5G38680, AT5G38700, AT5G38710, AT5G38720, AT5G38730, AT5G38780, AT5G38790, AT5G38895, AT5G38910, AT5G39020, AT5G39080,
AT5G39120, AT5G39130, AT5G39140, AT5G39160, AT5G39170, AT5G39220, AT5G39350, AT5G39390, AT5G39410, AT5G39600, AT5G39640, AT5G39645, AT5G39730, AT5G39890, AT5G39895, AT5G39900, AT5G39940, AT5G40070, AT5G40090, AT5G40100, AT5G40180, AT5G40310, AT5G40520, AT5G40540, AT5G40595,
AT5G40620, AT5G40640, AT5G40690, AT5G40847, AT5G41020, AT5G41030, AT5G41050, AT5G41071, AT5G41140, AT5G41190, AT5G41380, AT5G41400, AT5G41450, AT5G41470, AT5G41500, AT5G41540, AT5G41550, AT5G41580, AT5G41614, AT5G41660, AT5G41730, AT5G41774, AT5G41780, AT5G41850, AT5G41950,
AT5G41960, AT5G42070, AT5G42090, AT5G42092, AT5G42140, AT5G42220, AT5G42250, AT5G42290, AT5G42370, AT5G42440, AT5G42500, AT5G42510, AT5G42567, AT5G42570, AT5G42610, AT5G42655, AT5G42680, AT5G42700, AT5G42760, AT5G42860, AT5G43020, AT5G43100, AT5G43120, AT5G43175, AT5G43180,
AT5G43185, AT5G43200, AT5G43210, AT5G43245, AT5G43390, AT5G43400, AT5G43410, AT5G43440, AT5G43450, AT5G43460, AT5G43640, AT5G43690, AT5G43720, AT5G43730, AT5G43770, AT5G43950, AT5G44010, AT5G44170, AT5G44300, AT5G44375, AT5G44380, AT5G44400, AT5G44410, AT5G44440, AT5G44470,
AT5G44490, AT5G44540, AT5G44590, AT5G44600, AT5G44630, AT5G44680, AT5G44710, AT5G44720, AT5G44820, AT5G44850, AT5G44860, AT5G44900, AT5G44980, AT5G44990, AT5G45020, AT5G45060, AT5G45240, AT5G45320, AT5G45573, AT5G45580, AT5G45630, AT5G45640, AT5G45730, AT5G45910, AT5G45920,
AT5G45973, AT5G46040, AT5G46080, AT5G46115, AT5G46140, AT5G46230, AT5G46260, AT5G46295, AT5G46420, AT5G46460, AT5G46500, AT5G46520, AT5G46530, AT5G46580, AT5G46610, AT5G46680, AT5G46770, AT5G46780, AT5G46870, AT5G46874, AT5G46920, AT5G46960, AT5G46970, AT5G47090, AT5G47250,
AT5G47260, AT5G47306, AT5G47310, AT5G47330, AT5G47340, AT5G47350, AT5G47440, AT5G47480, AT5G47550, AT5G47600, AT5G47610, AT5G47620, AT5G47660, AT5G47830, AT5G47860, AT5G47920, AT5G47950, AT5G47970, AT5G48020, AT5G48175, AT5G48210, AT5G48335, AT5G48350, AT5G48370, AT5G48385,
AT5G48412, AT5G48440, AT5G48530, AT5G48575, AT5G48675, AT5G48700, AT5G48790, AT5G48900, AT5G49000, AT5G49120, AT5G49138, AT5G49180, AT5G49215, AT5G49280, AT5G49320, AT5G49380, AT5G49420, AT5G49448, AT5G49525, AT5G49555, AT5G49560, AT5G49610, AT5G49750, AT5G49760, AT5G49920,
AT5G50000, AT5G50020, AT5G50030, AT5G50100, AT5G50180, AT5G50290, AT5G50330, AT5G50360, AT5G50420, AT5G50423, AT5G50562, AT5G50565, AT5G50665, AT5G50930, AT5G50970, AT5G51000, AT5G51010, AT5G51055, AT5G51140, AT5G51170, AT5G51180, AT5G51260, AT5G51280, AT5G51420, AT5G51490,
AT5G51500, AT5G51520, AT5G51560, AT5G51570, AT5G51580, AT5G51590, AT5G51630, AT5G51670, AT5G51730, AT5G51780, AT5G52020, AT5G52050, AT5G52130, AT5G52140, AT5G52330, AT5G52355, AT5G52370, AT5G52390, AT5G52410, AT5G52420, AT5G52450, AT5G52500, AT5G52550, AT5G52552, AT5G52605,
AT5G52700, AT5G52740, AT5G52760, AT5G52840, AT5G52850, AT5G52880, AT5G52890, AT5G52901, AT5G52970, AT5G53045, AT5G53050, AT5G53080, AT5G53240, AT5G53270, AT5G53451, AT5G53500, AT5G53730, AT5G53740, AT5G53780, AT5G53790, AT5G53810, AT5G53820, AT5G53895, AT5G53900, AT5G54030,
AT5G54090, AT5G54095, AT5G54130, AT5G54145, AT5G54531, AT5G54585, AT5G54620, AT5G54760, AT5G54820, AT5G54850, AT5G54855, AT5G54940, AT5G54950, AT5G55045, AT5G55131, AT5G55210, AT5G55290, AT5G55330, AT5G55340, AT5G55360, AT5G55380, AT5G55440, AT5G55450, AT5G55505, AT5G55507,
AT5G55508, AT5G55565, AT5G55580, AT5G55620, AT5G55670, AT5G55680, AT5G55855, AT5G55960, AT5G56160, AT5G56368, AT5G56400, AT5G56410, AT5G56480, AT5G56560, AT5G56570, AT5G56590, AT5G56810, AT5G56840, AT5G56960, AT5G57040, AT5G57100, AT5G57123, AT5G57150, AT5G57170, AT5G57210,
AT5G57300, AT5G57310, AT5G57340, AT5G57391, AT5G57410, AT5G57460, AT5G57510, AT5G57570, AT5G57640, AT5G57650, AT5G57655, AT5G57720, AT5G57747, AT5G57760, AT5G57785, AT5G57790, AT5G57830, AT5G57860, AT5G57960, AT5G57970, AT5G58005, AT5G58200, AT5G58480, AT5G58490, AT5G58510,
AT5G58520, AT5G58660, AT5G58784, AT5G58787, AT5G58840, AT5G58930, AT5G58950, AT5G59000, AT5G59050, AT5G59055, AT5G59060, AT5G59070, AT5G59210, AT5G59305, AT5G59350, AT5G59385, AT5G59450, AT5G59470, AT5G59480, AT5G59660, AT5G59662, AT5G59760, AT5G59860, AT5G59930, AT5G59950,
AT5G60060, AT5G60070, AT5G60130, AT5G60320, AT5G60380, AT5G60430, AT5G60470, AT5G60530, AT5G60553, AT5G60750, AT5G60990, AT5G61100, AT5G61120, AT5G61200, AT5G61240, AT5G61290, AT5G61300, AT5G61330, AT5G61445, AT5G61495, AT5G61510, AT5G61550, AT5G61560, AT5G61590, AT5G61660,
AT5G61670, AT5G61680, AT5G61710, AT5G61750, AT5G61820, AT5G61830, AT5G61890, AT5G61940, AT5G62030, AT5G62280, AT5G62290, AT5G62330, AT5G62340, AT5G62350, AT5G62360, AT5G62580, AT5G62620, AT5G62710, AT5G62800, AT5G63063, AT5G63087, AT5G63100, AT5G63168, AT5G63195, AT5G63200,
AT5G63225, AT5G63230, AT5G63410, AT5G63440, AT5G63520, AT5G63740, AT5G63905, AT5G64220, AT5G64230, AT5G64250, AT5G64320, AT5G64380, AT5G64401, AT5G64480, AT5G64640, AT5G64780, AT5G64790, AT5G65015, AT5G65040, AT5G65100, AT5G65130, AT5G65166, AT5G65180, AT5G65240, AT5G65250,
AT5G65260, AT5G65290, AT5G65320, AT5G65340, AT5G65440, AT5G65445, AT5G65490, AT5G65500, AT5G65520, AT5G65530, AT5G65533, AT5G65535, AT5G65540, AT5G65550, AT5G65560, AT5G65580, AT5G65590, AT5G65620, AT5G65687, AT5G65840, AT5G65850, AT5G65960, AT5G66053, AT5G66080, AT5G66260,
AT5G66270, AT5G66370, AT5G66420, AT5G66430, AT5G66500, AT5G66520, AT5G66580, AT5G66590, AT5G66600, AT5G66755, AT5G66780, AT5G66810, AT5G66817, AT5G66820, AT5G66840, AT5G66910, AT5G66930, AT5G66940, AT5G66950, AT5G66985, AT5G67130, AT5G67410, AT5G67510, AT5G67610, ATA27,
ATAF1, ATATH8, ATAUX2-11, ATB BETA, ATB' GAMMA, ATB2, ATCHR12, ATCHX8, ATCSA-1, ATCSLA09, ATCSLB05, ATDAD1, ATDOF4.2, ATECP31, ATG12A, ATG18B, ATG3, ATG8E, ATG8G, ATG8H, AtHB23, ATHSP22.0, ATHXK4, AtIPCS3, ATK1,
AtkdsA1, ATKDSA2, ATM2, ATMS1, AtMYB103, ATMYC1, ATN, ATPXG2, ATRBP45C, AtRZ-1b, ATS1, ATS9, ATSAC1, ATSBT5.2, ATSK12, ATSTE14B, ATSYTF, AtVEX1, ATWHY2, ATXR6, ATXRCC1, AUF1, AUG1, AUG2, AUG4,
AUG5, AVA-P1, AVA-P4, AVP1, B70, B73, BAG1, BAG2, BAG3, BAK1, BAM3, BAM5, BAM6, BAM7, BAS, BASS2, BAT1, BB, BBM, BBX15, BBX17, BBX19, bbx23, BBX8, BCAT-2,
BCAT3, BCAT4, BCB, BCCP2, BDG1, BEE1, BEH4, BETA-VPE, BFN1, BGAL1, BGAL14, BGLU1, BGLU19, BGLU28, BGLU3, BGLU33, BGLU43, BGLU47, BGLU7, BGLU8, bHLH093, BIK1, BIN2, BIN4, BLH1,
BLH4, BLH8, BLT, BOR4, BOR5, BPC5, BPC7, BPS1, BPS2, BRCC36A, BRG1, BRU6, BRX, BRX-LIKE3, BRXL4, BS1, BSH, BSK3, BSK4, BSK7, BSK9, BSMT1, BTI1, BUBR1, BXL1,
bZIP1, bZIP19, BZIP27, bZIP3, bZIP75, BZO2H1, BZO2H3, CA1, CA2, CAC2, CAF1b, CAM2, CAM8, CAM9, CAND1, CAP1, CARAB-AK-LYS, CAT1, CAT3, CAT9, CAX3, CAX5, CAX9, CB5-C, CBL,
CBL1, CBL10, CBL2, CBL7, CBP20, CBSX5, CCA1, CCB1, CCC1, CCD1, CCD7, CCD8, CCMH, CCoAOMT1, CCP1, CCR4, CCX4, CDC2, CDC20.2, CDC20.3, CDC20.5, cdc2cAt, CDC48B, CDC5, CDF1,
CDKB2;1, CDKB2;2, CDKE;1, CDL1, CDPK1, CDR1, CDSP32, CDT1, CEG, CEL5, CEN2, CER3, CER4, CER9, CESA1, CESA2, CESA5, CESA6, CEV1, CFM3A, CFM3B, CHB3, CHC1, CHIA, CHL-CPN10,
ChlAKR, CHR18, CHR38, CHR4, CHX10, CHX11, CHX16, CHX19, CHX25, CHX3, CHX4, CHX6B, CID13, CINV2, CIP7, CIP8, CIPK13, CIPK16, CIPK17, CIPK18, CIPK20, CIPK21, CIPK22, CIPK3, CK1,
CKB1, CKB3, CKL13, CKS, CKX5, CLA1, CLC-A, CLC-B, CLE13, CLE16, CLE19, CLE40, CLE42, CLE45, CLPB3, CLPB4, CLPP3, CLPR1, CLPS5, CLV1, CML11, CML23, CMT1, CNGC11, CNGC14,
CNGC16, CNGC17, CNGC18, CNGC5, CNI1, CNX5, CO, COAB, COAD, COBL7, COBL8, COL2, COP1, COPT4, COPT5, COR15A, COR413-PM1, COR413IM1, COR47, COW1, COX15, COX17, COX19-2, COX6B, CPC,
CPFTSY, cpHsc70-1, CPK1, CPK15, CPK17, CPK2, CPK21, CPK22, CPK29, CPK6, CPK9, CPL5, CPN20, CPN60B, Cpn60beta4, CPNIFS, CPT, cPT4, cPT9, CR4, CRCK2, CRF11, CRF2, CRF4, CRK10,
CRK25, CRK29, CRK31, CRK32, CRK34, CRN, CRR28, CRR42, CRT1, CRTISO, CRU2, CRU3, CRY2, CRY3, CSD2, CSD3, CSI1, CSLA11, CSLA14, CSN5B, CSN6B, CSP3, CSR1, CSY1, CT-BMY,
CTF18, CTF2A, CTF7, CVP2, CW9, CWINV5, CXIP1, CXXS2, CYC3B, CYCA2;1, CYCA3;1, CYCA3;4, CYCB2;1, CYCB3;1, CYCD3;1, CYCP4;3, CYP59, CYP702A8, CYP703A2, CYP704A1, CYP704B1, CYP705A23, CYP705A24, CYP706A1, CYP706A2,
CYP706A4, CYP706A5, CYP708A1, CYP708A3, CYP710A3, CYP710A4, CYP716A1, CYP71A16, CYP71A19, CYP71A26, CYP71B31, CYP71B34, CYP71B36, CYP71B4, CYP71B7, CYP71B8, CYP71B9, CYP76C3, CYP76C5, CYP76C6, CYP76C7, CYP77A9, CYP79C1, CYP79F2, CYP81D1,
CYP81D11, CYP81D3, CYP81F2, CYP81H1, CYP82C4, CYP86A8, CYP86C3, CYP89A9, CYP93D1, CYP94C1, CYP96A12, CYP96A15, CYP96A8, CYP96A9, CYP98A3, CYP98A8, CYP98A9, CYS1, D-CDES, D2HGDH, D6PKL2, DAR4, DBE1, DBP1, DCL3,
DDB1A, DDB2, DDL, DEAR3, DER2.2, DFL2, DG1, DGD1, DGK1, DGK3, DGL, DGR1, DHAR3, DIM1A, DIR5, DJ1C, DL1, DML2, DMP1, DMP2, DMR6, dNK, DNMT2, DOF2, DOF4.5,
DOF4.7, DOF6, DOR, DPB, DR4, DRB3, DRB4, DRB5, DREB2C, DRH1, DRL1, DRP4C, DRP5A, DRT100, DRT102, DRT111, DSPTP1, DSS1(V), DUF 10, DUR3, DVL21, DXPS3, DXR, DYL1, DYT1,
E12A11, ECI1, ECP63, ECR1, ECT11, ECT4, EDA11, EDA16, EDA18, EDL1, EDM2, EDS1, EDS16, EFR, EGY2, EGY3, EHB1, EHD1, EHD2, EIF3B-2, EIF3C, EIF3G2, eIFiso4G1, EIL2, EIL3,
EIN3, ELF4, ELF4-L2, ELF4-L4, ELI3-1, ELI3-2, ELO3, EMB1006, emb1027, EMB1030, EMB1135, emb1187, EMB140, emb1513, EMB1691, emb1692, EMB175, EMB1895, EMB2001, EMB2083, emb2204, EMB2247, emb2410, EMB2421, EMB2656,
EMB2729, emb2735, emb2742, EMB2743, EMB2753, EMB2754, EMB2757, EMB2766, EMB2785, EMB2813, EMB3010, EMB3011, EMB3101, EMB3103, EMB3108, EMB3127, EMB3129, EMB3135, EMB93, EME1B, EMF1, EML1, EML3, ENDO4, ENDO5,
ENODL10, ENODL14, ENODL18, ENODL3, ER, ERA1, ERCC1, ERD1, ERD2, ERD2B, ERD7, ERF-1, ERF11, ERF110, ERF13, ERF2, ERF5, ERF53, ERF6, ERF71, ERF9, ERO2, ERS, ERS1, Erv1,
ESC, ESE2, ESL1, ESR1, ETC1, ETC2, EXLA2, EXO70A1, EXO70B2, EXO70D3, EXO70G2, EXO70H6, EXPA1, EXPA20, EXPA5, EXPA7, EXPB3, EXT-like, EXT12, EYE, FAB1A, FACE2, FAD6, FAF2, FAF3,
FAH2, FAMT, FAO3, FAP1, FAP3, FAR1, FAR5, FAS4, FBH1, FBH4, FBP7, FBS3, FBW2, FC2, FD1, FD3, FDM3, FDM4, FDM5, FER2, FH19, FH6, FIE, FIM5, FIP1,
FIP2, FKBP12, FKBP13, FLA16, FLA9, FLDH, FLP1, FLS2, FLS3, FMN/FHY, FMO GS-OX3, FNR2, FOLT1, FPF1, FPS1, FRA8, FRL1, FRO4, FRO8, FRS1, FRS7, FRS8, FRS9, FT, ftsh3,
ftsh4, FTSH8, FUM1, FUS6, FUT3, FYPP3, FZF, G18F, G3Pp4, G6PD5, GA1, GA2, GA20OX1, GA20OX2, GA20OX5, GA2OX4, GA3OX1, GAD2, GAD3, GAD4, GAD5, GAE4, GAI, GALS1, GAMMA CA3,
GAMMA-VPE, GAPA, GAPCP-1, GASA3, GATA13, GATA20, GATA23, GATA26, GATL3, GATL4, GATL6, GAUT10, GAUT15, GAUT3, GAUT6, GBF2, GBF3, GC4, GCL1, GDAP1, GDPD4, GDU6, GER1, GEX1, GGH2,
GGT3, GH3.17, GH3.3, GH9A1, GH9B13, GH9B18, GH9C1, GHR1, GID1A, GIF2, GIF3, GL22, GLB1, GLCAK, GlcNAc1pUT2, GLE1, GLIP1, GLIP2, GLIP3, GLIP4, GLIP5, GLIP7, GLN1;5, GLP10, GLP7,
GLP9, GLR1.4, GLR2.2, GLR2.3, GLR2.4, GLR2.5, GLR3.6, GLX1, GLX2-4, GLY3, GLYI7, GMD1, GN, GolS2, GolS3, GONST2, GONST4, GORK, GOS12, GPAT7, GPDHC1, GPP1, GR, GRF12, GRF8,
GRP20, GRP23, GRP5, GRV2, GRXC1, GrxC5, GS1, GSH2, GSL03, GSL12, GSNAP, GSTF11, GSTF12, GSTF8, GSTF9, GSTL2, GSTL3, GSTT2, GSTU1, GSTU10, GSTU16, GSTU18, GSTU27, GSTU28, GSTU4,
GSTU6, GSTZ1, GT-1, GT13, GT18, GTF2H2, GTG1, GTL1, GulLO1, GulLO2, GulLO4, GulLO6, GUN1, GUS2, GUT2, GXMT1, GYRA, H2AXA, HA7, HA9, HAC1, HAC12, HAE, HAG1, HAI3,
HAL3A, HAM3, HAOX1, HAOX2, HAP13, HAT2, HB-7, HB-8, HB2, HB26, HB40, HB53, HBT, HCF107, HD2B, HDA14, HDA6, HDA9, HDG4, HDG7, HDH, HEC1, HEI10, HEXO3, HFR1,
HGL1, HIS1-3, HIS4, HISN6B, HK3, HMG, HMT-1, HO4, Hop1, HOS1, HP6, HPR3, Hrd1A, HSD1, HSF A4A, HSFA1D, HSFA2, HSFA6A, HSFA7A, HSFB2A, HSP18.2, HSP81-2, HTA12, HTA2, HTA7,
HTA9, HTB2, HUA2, HVA22C, HVA22D, HVA22E, HXK3, HYH, HYP1, I-2, IAA1, IAA11, IAA12, IAA13, IAA16, IAA19, IAA2, IAA20, IAA28, IAA29, IAA30, IAA31, IAA32, IAA34, IAA5,
IAA6, IAA8, IAA9, IAGLU, IAMT1, IAR4, ICDH, ICR1, IDD1, IDD14, IDD2, IDH-IV, IDH1, IDL5, IGMT4, ILL6, ILR2, ILR3, IMP4, IMPA-5, INDH, INH3, INO, INT1, INT4,
IPT4, IPT9, IQD19, iqd2, IQD20, IQD23, IQD24, IQD27, IQD6, iqd8, IRT2, IRT3, IRX12, IRX14, IRX6, IRX9-L, ISA1, ISU2, IWS1, J20, J8, JAX1, JAZ1, JAZ6, JMJ18,
JMJD5, KAC2, KAT5, KCO1, KCO2, KCR1, KCS10, KCS16, KCS17, KEA3, KICP-02, KIN10, KLCR3, KNATM, KNU, KRP6, KT2, KUOX1, KUP7, La1, LAC14, LAC16, LAC7, LAF1, LAP3,
LAP6, LARP6b, LAX2, LAZ1, LBD16, LBD29, LBD5, LCBK2, LCR15, LCR16, LCR20, LCR24, LCR31, LCR4, LCR51, LCR53, LCR54, LCR58, LCR68, LCR82, LCR9, LDL1, LEA, LEA18, LEA4-5,
LEA7, LEJ2, LETM1, LEW3, LHB1B1, LHCA1, LHCA4, LHCB4.1, LIG6, LigB, LLG1, LNG2, LNO1, LOG5, LOG9, LOJ, LOV1, LPAT3, LPLAT1, LPP3, LPPbeta, LpxD1, LpxD2, LrgB, LRL2,
LRP1, LRS1, LSH3, LSM2, LSM3B, LSMT-L, LSU3, LTI78, LTP, LTP5, LUL3, LUP1, LUP5, LYK4, LYK5, LYM1, MAF1, MAF3, MAF5, MAKR1, MAKR2, MAKR5, MAKR6, MAN1, MAP65-5,
MAP70-1, MAP70-2, MAP70-4, MAPKKK13, MAPKKK14, MAPKKK18, MAT3, MBD1, MBD10, MBD11, MBD12, MBD13, MBD6, MBF1B, MBP1, MC6, MCA1, MCA2, MCCA, MCCB, MCM10, MCM2, MCM4, MCT1, MCT2,
MDA1, MDH, MDP40, MED19A, MED21, MED8, MED9, MEE13, MEE15, MEE21, MEE22, MEE27, MEE3, MEE31, MEE40, MEE48, MEE5, MEE53, MEE60, MEE69, MEE8, MEF19, MEF22, MEF3, MEF8,
MEI1, MEK1, MES1, MES12, MES3, MFDX1, MFDX2, MGD2, MGDC, MGH3, MGP, MGP2, MGT3, MGT5, MIF1, Mik, MIOX1, MIOX5, MIPS1, MIR156c, MIR156e, MIR156g, MIR157c, MIR158a, MIR160b,
MIR163, MIR164a, MIR164c, MIR165b, MIR166a, MIR166d, MIR168b, MIR169e, MIR169f, MIR169k, MIR169l, MIR169m, MIR169n, MIR172b, MIR173, MIR390a, MIR390b, MIR395e, MIR395f, MIR398a, MIR398b, MIR400, MIR404, MIR405a, MIR413,
MIR414, MIR416, MIR418, MIR420, MIR426, MIR447a, MIR447b, MIR447c, MIR472, MIR779, MIR780, MIR824, MIR825, MIR833a, MIR834, MIR835, MIR852, MIR856, MIR858a, MIR864, MIR867, MIR868, MIRO1, MIRO2, MIZ1,
MKK2, MKK3, MKK5, MKK6, ML2, MLO1, MLO11, MLO13, MLP-300B, MMH-1, MMZ3, MOD1, MORF3, MOS14, MP, MPI7, MPK1, MPK12, MPK2, MPK9, MPS1, MRH1, MRPL11, MS1, MS2,
MSI3, MSL10, MSL4, MSR2, MSRB1, MSRB3, MSRB8, MSRB9, MT3, mtACP3, MTHFR1, MTHFR2, MTM1, MTO3, MUR3, MUS81, MYB105, MYB107, MYB117, MYB119, MYB120, MYB121, MYB19, MYB23, MYB25,
MYB26, MYB305, MYB36, MYB37, MYB43, MYB46, MYB47, MYB49, MYB58, MYB69, MYB72, MYB9, MYB90, MYB92, MYB96, MYB99, MYR1, NAC011, NAC014, NAC017, NAC023, NAC027, NAC038, NAC048, NAC050,
NAC052, NAC053, NAC061, NAC069, NAC073, NAC075, NAC097, NAC1, NAC101, NAC105, NAC2, NAD-ME2, NADK3, NADP-ME2, NADP-ME3, NAGK, NAGS1, NAGS2, NAM, NAMT1, NAP, NAP1;2, NAP1;3, NAPRT1, NAR1,
NAS1, NAS2, NATA1, NAXT1, NBP35, NCBP, NCED5, NCRK, NDA1, NDA2, NDB1, NDB2, NdhL, NdhM, NdhS, NDL2, NDR1, NEF1, NEK5, NEK6, NET1B, NET2B, NET4A, NF-YA10, NF-YA2,
NF-YB1, NF-YB12, NF-YB2, NF-YB7, NF-YC10, NF-YC12, NF-YC2, NF-YC8, NFD2, NFU1, NFU2, NFU3, NFU4, NFXL2, NG1, NHD2, NIG1, NIK1, NIMIN1, NIP2, NodGS, NOI, NOL, NOV, NOXY2,
NP3, NPC1, NPC4, NPC6, NPH3, NPH4, NPQ1, NPSN11, NPY5, NRP1, NRPB1, NRPB4, NRPB7, NRPB9B, NRS/ER, NRT1.7, NRT1:2, NRT2.4, NSH5, NSI, NTH2, NTL9, NTM1, NTMC2T4, NTMC2T5.2,
NTMC2T6.2, NUC-L1, NUDT10, NUDT5, NUDT8, NUDX1, NUDX25, NUFIP, OASA2, OASB, OCT6, OEP16-1, OEP6, OFP12, OFP16, OFP17, OFP4, OHP, OLI2, OMR1, OPR1, OPS, OPT1, OPT3, ORA59,
ORP4C, OS9, OTP43, OTP51, OTP86, OTP87, OWL1, OXA1, OXS3, OZF1, OZF2, P1R3, P5CS2, PAB1, PAC, PAD3, PAE2, PAI2, PAI3, PAL4, PANB2, PANC, PANK1, PAO3, PAP14,
PAP18, PAP2, PAP25, PAP3, PAP85, PAP9, PAPS1, PAR1, PARP1, PAT1, PATL2, PBA1, PBC2, PBF1, PBP1, pBRP2, PCNA1, PCNA2, PCR11, PDCB4, PDE149, PDF1.4, PDF1.5, PDF2.1, PDIL1-6,
PDIL2-2, PDIL5-4, PDK1, PDLP1, PDLP3, PDLP4, PDR2, PDS1, PDS3, PDV1, PE11, PEI1, PEP7, PEPR1, PER64, PERK10, PERK11, PERK15, PERK4, PERK7, PES2, PEX1, PEX10, PEX11D, PEX12,
PEX19-1, PEX19-2, PEX3-1, PEX4, PEX7, PFA-DSP4, PFK1, PFK7, PGAZAT, PGIP1, PGL4, PGL5, PGM, PGRL1B, PH1, PHB1, PHB2, PHB7, PHO1;H1, PHOS32, PHOT1, Phox1, Phox2, Phox4, PHT1;2,
PHT1;4, PHT1;7, PHT2;1, PHT4;6, PHYA, PIA1, PIF4, PIF7, PIN6, PIN7, PIP2;4, PIP5K3, PIP5K4, PIP5K6, PIRL3, PK1, PKDM7D, PKS2, PKS4, PLAT2, PLC2, PLC4, PLDALPHA2, PLDALPHA3, PLDEPSILON,
PLDP1, PLIM2a, PLIM2b, PLP4, PLP8, PLPB, Plsp2A, PME1, PME38, PME5, PMEPCRA, PMI15, PMP, PMT5, PMZ, PNC1, PnsB1, PnsB2, PnsB5, PnsL1, Pol{lambda}, POM1, POP1, PORB, PP2-A10,
PP2-A15, PP2-A5, PP2-B11, PP2-B13, PP2-B15, PP2-B6, PP2C52, PP2C74, PP5.2, PP7, PPa1, PPa2, PPC4, PPD5, PPD6, PPH, PPOX, PPR596, PPX2, PR5, PRA1.B1, PRA1.B5, PRA7, PRD3, PRF5,
PRHA, PRK3, PRK4, PRK5, PRK6, PRMT11, PRN, ProT3, PRP1, PRP40C, PRPL28, PRPS20, PRR2, PRR3, PRS, PRS2, PRS3, PRXIIF, PRXQ, PS1, PSAD-2, PSAG, PSAT, PSB27, PSD1,
PSK3, PSKR2, PSP, PSRP3/2, PSRP6, PSY1, PTAC13, PTAC14, PTAC3, PTB3, PTI1-4, PUB17, PUB22, PUB23, PUB25, PUB38, PUB4, PUB43, PUB54, PUB8, PUB9, PUM10, PUM11, PUM12, PUM18,
PUM2, PUM23, PUM9, PUP14, PUP15, PUP17, PUP3, PUP4, PUR ALPHA-1, PUR2, PUR4, PUR5, PUT1, PUT5, PUX1, PUX3, PYL10, PYL12, PYL13, PYL3, PYL5, PYL7, PYM, PYR4, QC,
QPT, QS, QUL1, QWRF6, RAB7A, RAB7B, RAB8C, RABA1d, RABA3, RABA4a, RABA4B, RABA5b, RABB1a, RABB1C, RABC2A, RABE1b, RABG3c, RABH1a, RABH1d, RAC6, RAD23A, RAD23B, RAD4, RAD50, RAD51D,
RAD52-1, RAD52-2, RALF1, RALF23, RALFL12, RALFL16, RALFL20, RALFL24, RALFL6, RAN-1, RAP2.1, RAP2.11, RAP2.12, RAP2.6, RAP2.7, RAS1, RAX2, RbcX2, RBK1, RBL, RBL10, RBL12, RBL13, RBL3, RBL5,
RBL7, RBOHD, RBP47A, RCAR1, RCP1, RCY1, RD19, RD2, RDH2, RECQ4B, REME1, RER1, REV3, REV7, RFI2, RFNR2, RGF1, RGF5, RGF6, RGF7, RGF8, RGL3, RGTB2, RGXT2, RH1,
RH20, RHA1, RHD1, RHD2, RHD6, RHF1A, RHON1, RHS12, RHS8, RIBA2, RIBA3, RIC1, RIC4, RIC7, RIE1, RING1, RING1A, RIP1, RIP2, RIP4, RK2, RKF1, RKP, RL2, RL6,
RLK1, RLK4, RLK902, RLP11, RLP15, RLP23, RLP24, RLP3, RLP32, RLP37, RLP46, RLP54, RLP57, RLT2, RMA3, RNR2A, RNS1, ROC7, ROD1, ROL5, ROP9, ROPGEF12, ROPGEF4, ROPGEF8, ROS4,
ROXY2, RPA, RPB5C, RPB5E, RPF1, RPF3, RPI2, RPK1, RPK2, RPL12-B, RPL24A, RPN10, RPN12a, RPN1A, RPP27, RPP5, RPS15A, RPS19, RPS2, RPS4, RPT2a, RPT4A, RPT6A, RR18, RR20,
RRA2, RSH3, RSL1, RSL4, RTFL1, RTFL11, RTFL12, RTFL13, RTFL15, RTFL16, RTFL17, RTFL22, RTFL4, RTL1, RTM1, RTNLB13, RUG2, RUL1, RUXF, RWA2, RXF12, RXF26, SAC9, SAG13, SAG24,
SAL2, SAMBA, SAMC1, SAMC2, SAP7, SAR1, SAUR20, SAUR22, SAUR23, SAUR24, SAUR26, SAUR27, SAUR28, SAUR36, SAUR63, SAUR68, SAUR75, SAUR9, SBP3, SCAB1, SCAR2, SCL21, SCL3, SCL33, SCN1,
scpl14, scpl16, scpl22, SCPL27, scpl29, scpl30, scpl36, scpl39, scpl44, scpl50, SCPL9, SCRL22, SCRL23, SD1-13, SD1-29, SD2-5, SDD1, SDE5, SDG14, SDG35, SDH1-1, SDH2-2, SDH2-3, SDH6, SDH7,
SDH8, SDIR1, SDN2, SDN3, SDP1-LIKE, SDR2, SDR4, SEC, SEC3A, SEC61 BETA, SEP1, SEP4, SESA1, SESA3, SESA4, SETH6, SEX1, SFC, SFGH, SFP2, SGB1, SGF29a, SGP2, SGR5, SGT1A,
SHA, SHM1, SHN1, SHN2, SHS1, SHV2, SHV3, SHY2, SIEL, SIG2, SIGA, SIK1, SINAT2, SIP1A, SIP2, SIP2;1, SIS, SIZ1, SK13, SK14, SK18, SK2, SKB1, SKIP1, SKIP16,
SKIP5, SKS1, sks10, sks13, sks15, sks17, sks18, sks3, SLAH2, SLAH4, SLG1, SLK2, SLK3, SLP1, SLP2, SMB, SMO2-1, SMP1, SNC4, SNF4, SNL1, SNOR105, SNOR37-2, SNOR95, SNRK2-8,
SNRK2.3, SNRK2.4, SNRK2.5, SNRK2.7, SNX2a, SOB3, SOFL1, SOL1, SOS3, SOUL-1, SP1L5, SPA3, SPCH, SPDS2, SPHK1, SPL, SPL1, SPL3, SPL5, SPL7, SPL8, SPL9, SPPL2, SPS2, SQP1,
SR, SR34, SRD2, SRF7, SRS, SRS8, SS2, SS3, SSI2, SSN2, SSP5, ST2A, ST4B, ST4C, STE1, STH, STOMAGEN, STP11, STP2, STP4, STP6, STT3A, SUB, SUC1, SUC2,
SUC8, SULTR1;2, SULTR4;2, SUMO1, SUMO2, SUN1, SUVH3, SUVH4, SUVH7, SUVR2, SVL4, SVR7, SWEET16, SWEET7, SWEET9, SYP111, SYP122, SYP132, SYP41, SYP43, SYTA, SYTB, TAA1, TAF11b, TAF13,
TAF14, TAF2, TAF6B, TAG1, TAP46, TAR1, TAS1B, TBL18, TBL19, TBL21, TBL25, TBL31, TBL33, TBL34, TBL37, TBL38, TBL41, TBL5, TBP2, TCP1, TCP17, TCP8, TEL2, TET13, TET17,
TET2, TET6, TET7, TFIIIA, TGA4, TH7, THI2.1, THIC, THM1, THO1, THY-2, Tic20-II, TIFY8, TIL, TIM17-2, TIM44-1, TINY2, TIP2;2, TIP3;1, TIR, TKPR2, TLL1, TLP-3, TLP1, TLP2,
TLP5, TLP8, TMAC2, TMN1, TMN7, TOC120, TOC75-III, TOM20-4, TOM22-I, TOM2A, TOM40, TOR, TPPB, TPPD, TPPG, TPPH, TPPI, TPR13, TPR2, TPR6, TPS-CIN, TPS02, TPS14, TPST, TRANS11,
TRE1, TRFL2, TRFL5, TRFL6, TRI, TRM10, TRM13, TRM22, TRM24, TRM25, TRX z, TRXF1, TRZ1, TS1, TSA1, TSM1, TSO1, TSO2, TT8, TTA2, TTL1, TTL4, TTN8, TTR1, TUA4,
Tudor2, TXND9, ty2, TYRDC, U2.2, U2B'', U4.2, UBC12, UBC16, UBC17, UBC30, UBC35, UBC4, UBC7, UBC9, UBP12, UBP13, UBP17, UBP18, UBP1A, UBP2, UBP24, UBP25, UBP26, UBP6,
UBP8, UBQ12, UBQ13, UBQ5, UBQ9, UCC1, UCP3, UDG4, UGD1, UGP3, UGT71B6, UGT71C1, UGT71C4, UGT71C5, UGT72B3, UGT72E2, UGT73B1, UGT73B4, UGT73B5, UGT74F2, UGT75B1, UGT76C1, UGT76D1, UGT76E1, UGT78D1,
ULP1B, ULT2, UMAMIT22, UMAMIT35, UMAMIT4, UMAMIT42, UNE1, UNE14, UNE9, UNG, UP6, UPB1, UPL2, UPL7, UPM1, UPS1, URED, UREF, USP, UTR1, UVI4, UVR8, UXS4, VAB1, VAB2,
VAG2, VAMP723, VAMP727, VAR2, VCL1, VDAC4, VEP1, VHA-A3, VHP2;2, VIIIA, VIM1, VIP2, VLN3, VMA10, VPS20.1, VPS35A, VPS46.1, VPS9B, WAK1, WAK3, WAKL4, WAKL5, WAV2, WES1, WHY1,
WIN1, WIP3, WIP4, WIT1, WLIM1, WLIM2b, WNK3, WOX10, WOX13, WOX14, WOX5, WOX7, WRI1, WRI4, WRKY15, WRKY18, WRKY23, WRKY24, WRKY31, WRKY32, WRKY33, WRKY4, WRKY40, WRKY42, WRKY48,
WRKY51, WRKY56, WRKY60, WRKY61, WRKY67, WSD1, WTF9, WUS, WVD2, WYR, XBAT32, XBAT33, XCP1, XDH2, XF1, XIB, XIC, XIK, XIP1, XK-2, XRN3, XT1, XT2, XTH12, XTH13,
XTH19, XTH20, XTH28, XTH33, XTH5, XTH8, XTH9, XTR6, XXT3, XXT5, XYLT, XYP2, Y14, YAB3, YAK1, YAO, YKT61, YLS8, YSL1, YSL5, YSL6, YUC11, YUC4, YUC7, ZAP1,
ZEU1, ZFN1, ZFP1, ZFP2, ZFP5, ZIFL1, ZIP1, ZIP10, ZIP11, ZIP2, ZIP4, ZIP5, ZIP7, ZML2, ZPR1, ZPR4, ZW18, ZW9, ZWI

Regulon: ZmARF5 binding targets
Family: ARF
GEO sample: GSM1925000
